GO term: sarcomere organization
Species: Mus musculus
Database: Gene Ontology annotations
Description: The myofibril assembly process that results in the organization of muscle actomyosin into sarcomeres. The sarcomere is the repeating unit of a myofibril in a muscle cell, composed of an array of overlapping thick and thin filaments between two adjacent Z discs.
Identifier: GO:0045214
Synonyms: sarcomere alignment; sarcomere organisation
Parent terms: is a actomyosin structure organization; part of myofibril assembly
Aspect: biological process
Evidence codes: IBA biological aspect of ancestor; IDA direct assay; IEA electronic annotation; IGI genetic interaction; IMP mutant phenotype; ISO sequence orthology; ISS sequence or structural similarity; TAS traceable author statement

Genes annotated directly (37):
- Actg1 (actin, gamma, cytoplasmic 1): acts upstream of or within, IDA PMID:15194427
- Actn2 (actinin alpha 2): involved in, IEA; ISO
- Bmp10 (bone morphogenetic protein 10): involved in, ISO; IEA
- Capn3 (calpain 3): acts upstream of or within, IMP PMID:15138196
- Casq1 (calsequestrin 1): involved in, IMP PMID:22049211; IEA
- Casq2 (calsequestrin 2): involved in, IMP PMID:19920148; IEA
- Cfl2 (cofilin 2, muscle): acts upstream of or within, IMP PMID:22343409
- Csrp3 (cysteine and glycine-rich protein 3): involved in, IMP (occurs in heart) PMID:12507422; IBA; IEA; ISO
- Fhod3 (formin homology 2 domain containing 3): acts upstream of or within, IGI with UniProtKB:F1LQJ2 PMID:19706596; ISO | involved in, IBA
- Flii (flightless I actin binding protein): involved in, IMP PMID:37126682
- Flnc (filamin C, gamma): involved in, ISS; IEA; ISO
- Itgb1 (integrin beta 1 (fibronectin receptor beta)): acts upstream of or within, IMP (occurs in cardiac muscle myoblast; occurs in cardiac muscle tissue) PMID:9004034
- Krt19 (keratin 19): involved in, IEA; ISO
- Krt8 (keratin 8): involved in, IBA; ISO
- Ldb3 (LIM domain binding 3): acts upstream of or within, IMP (occurs in spinal cord arachnoid mater) PMID:11696561; IMP (occurs in cardiac muscle tissue) PMID:11696561
- Lmod2 (leiomodin 2 (cardiac)): involved in, IMP PMID:27274810; ISS; ISO; IEA
- Mybpc3 (myosin binding protein C, cardiac): acts upstream of or within, IMP PMID:16224063; IMP PMID:16380103; IMP PMID:17075052 | involved in, IBA
- Myh6 (myosin, heavy polypeptide 6, cardiac muscle, alpha): acts upstream of or within, IMP (occurs in cardiac muscle cell; occurs in cardiac muscle tissue) PMID:8878443
- Mylk3 (myosin light chain kinase 3): involved in, IDA PMID:18202317; IBA; ISO; IEA
- Mylk4 (myosin light chain kinase family, member 4): involved in, IEA
- Myom2 (myomesin 2): involved in, ISO
- Myoz1 (myozenin 1): involved in, IMP PMID:18846255; IBA
- Myoz2 (myozenin 2): involved in, IDA (occurs in heart) PMID:15543153; IBA
- Mypn (myopalladin): involved in, IEA; ISO
- Neb (nebulin): acts upstream of or within, TAS PMID:8618961
- Neurl2 (neuralized E3 ubiquitin protein ligase 2): acts upstream of or within, IMP PMID:14960280
- Plec (plectin): involved in, IMP (part of skeletal muscle fiber development) PMID:24487589
- Prkar1a (protein kinase, cAMP dependent regulatory, type I, alpha): acts upstream of or within, IMP (occurs in heart) PMID:18316483
- Six4 (sine oculis-related homeobox 4): involved in, IMP PMID:21884692
- Srf (serum response factor): acts upstream of or within, IMP (occurs in cardiovascular system) PMID:15569937
- Synpo2l (synaptopodin 2-like): involved in, IMP PMID:29206857
- Tcap (titin-cap): acts upstream of or within, ISO PMID:9817758 | involved in, IEA; ISO
- Tnnt2 (troponin T2, cardiac): acts upstream of or within, IMP PMID:10449439 | involved in, IBA
- Tpm1 (tropomyosin 1, alpha): involved in, ISO
- Ttn (titin): acts upstream of or within, IMP (occurs in heart) PMID:16702235; IMP PMID:17360664; TAS PMID:2129545 | involved in, IBA; ISO; IEA
- Wdr1 (WD repeat domain 1): acts upstream of or within, IMP (occurs in cardiac muscle cell) PMID:24840128 | involved in, IBA
- Xirp1 (xin actin-binding repeat containing 1): acts upstream of or within, IMP (occurs in cardiac muscle cell; occurs in cardiac muscle tissue) PMID:17766470

Genes annotated directly: involved in, IBA (10):
Csrp1 Csrp2 Mybpc1 Mybpc2 Mybph Myom1 Myom3 Myoz3 Tnnt1 Tnnt3
